Transcription factor: AHCTF1 (AT-hook containing transcription factor 1)
Species: Homo sapiens
Database: ChEA3, ARCHS4 co-expression library
Content: the 300 genes whose expression follows the factor's most closely across public RNA-seq samples

Co-expressed genes (300):
FAM199X, PHF20L1, PRKDC, IPO7, NUFIP2, HNRNPU, LRPPRC, TRIP12, XPO1, OSBPL8, NUP153, KPNB1, CNOT1, TPR, EIF4B, DDX21, UBR5, TOPBP1, RNF169, CKAP5, ICE1, BLTP2, SP1, NUP205, ATAD2,
HUWE1, UBR4, HEATR1, TCF20, DHX9, ANAPC1, CLTC, UGGT1, ANLN, ECPAS, GCN1, NMTRS-TGA3-1, IGHD1-1, IGHD1-14, IGHD1-20, IGHD1-26, IGHD1-7, IGHD1OR15-1A, IGHD1OR15-1B, IGHD2-21, IGHD4-11, IGHD4-17, IGHD4-23, IGHD4-4, IGHD4OR15-4A,
IGHD4OR15-4B, IGHD5-12, IGHD5-18, IGHD5-24, IGHD5-5, IGHD5OR15-5A, IGHD5OR15-5B, IGHD6-13, IGHD6-19, IGHD6-25, IGHD6-6, IGHD7-27, IGHVIII-22-2, TRBD1, TRDD1, TRDD2, TRDD3, TNPO1, TRIM60P10Y, ELOCP4, SFPQ, KRTAP5-14P, IGHD3OR15-3A, IGHD3OR15-3B, RANBP2,
ELOCP13, TSPY21P, LMNB1, TASOR2, YWHAEP2, IGHD2OR15-2A, IGHD2OR15-2B, PDS5A, MTND3P3, TSPY16P, CHML, INCENP, PRPF8, ARHGAP11A, EIF4G1, ELOCP9, UHMK1, IQGAP1, CDY8P, MDN1, HDGF, RAD23B, EIF3A, MTND3P20, ALMS1,
YBX1, BIRC6, SMG1, STRN, CANX, MED13, SERBP1, ATP11B, IPO5, UBE3C, NSD1, BAZ1B, SMC4, MED13L, ZC3H11A, ACACA, LARP1, IGKV2D-36, PANK3, CAPRIN1, USP7, ZFP91, POLR1A, RACGAP1, EPRS1,
NCAPD2, SSRP1, ELOCP10, ELOCP34, URB1, TRRAP, TOMM70, TPX2, SMCHD1, KIR2DP1, LRRC59, DDX42, PSME4, CHD4, SMARCC1, NSUN2, CRIPTOP1, ETF1, PTPN11, CDK12, KTN1, WNK1, NUP155, USP9YP24, HNRNPL,
BRK1P2, NCAPG2, PICALM, USP24, WDR26, FAM120A, ARFGEF2, HECTD1, CEP55, NUP98, TMPO, SLK, IGF2R, PIP5K1A, ASCC3, ACIN1, NDC1, PLCG2, IGHVII-67-1, PDCD11, SRSF1, USP34, NOP9, ASPM, PTBP3,
IARS2, NSD2, RAD21, ERBIN, LRBA, TICRR, EXO1, RIF1, CEP192, NOLC1, SELENOI, PTAR1, EIF3B, CSE1L, ASXL2, RBM12, ELOCP17, SMG7, UBE2V1P7, QSER1, KIF5B, HIPK1, NFYA, UBQLN1, MTOR,
KIF11, KIFC1, ITPRID2, SF3B3, IARS1, RBMY2UP, ESYT2, U2SURP, HSPD1, GABARAP, LMNB2, SYNCRIP, CAD, BPNT2, ROCK2, SUPT6H, FANCI, RCC2, SNRNP200, TARS1, PRRC2A, PCNX1, MACF1, CHD8, DPY19L4,
POLA1, PIK3C2A, TOMM20, GTF3C4, SPAG5, HMMR, KDM3B, BUB1B, VARS1, TRIO, FAM20B, CCNT1, DYNC1H1, NCAPG, HDLBP, POLE, HASPIN, NUCKS1, NCAPD3, RBM15, SUPT16H, KIF2C, AFF4, TAF1, XPOT,
G3BP1, NCOA2, TEAD1, GTF3C1, PURB, STIL, DICER1, U2AF2, UTP20, MTPN, HYOU1, OPA1, HSPA9, GANAB, KDM1A, CDC25A, PABPC4, DEPDC1, NOP14, HNRNPUL1, DDB1, SMCR8, UBA2, NOTCH2, AGFG1,
ILF3, KDM5C, GSPT1, HIRA, MGA, NR2C2, DNAJC13, RNASEK, SETX, CCNA2, PATL1, ATP13A3, PPP1R15B, SACS, IQGAP3, LAMTOR4, WDR83OS, KIF14, RBM27, UBP1, NUP188, HAUS6, SLC38A2, GTF2I, NDUFA13
